Organism: Danio rerio
Source: FishEnrichr library GO Biological Process GeneRIF Predicted zscore
Set type: genes predicted for the term from their co-expression with genes already linked to it

Genes (103):
- ssrp1a (structure specific recognition protein 1a)
- sp5l (Sp5 transcription factor-like)
- fzd7a (frizzled class receptor 7a)
- kri1 (KRI1 homolog)
- ctcf (CCCTC-binding factor (zinc finger protein))
- slc16a1b (solute carrier family 16 member 1b)
- foxa2 (forkhead box A2)
- gspt1l (G1 to S phase transition 1, like)
- sae1 (SUMO1 activating enzyme subunit 1)
- abcc6a (ATP binding cassette subfamily C member 6a)
- utp25 (UTP25 small subunit processor component)
- bmp2b (bone morphogenetic protein 2b)
- pip5k1aa (phosphatidylinositol-4-phosphate 5-kinase, type I, alpha, a)
- ruvbl2 (RuvB-like AAA ATPase 2)
- her7 (hairy and enhancer of split related-7)
- sec13 (SEC13 homolog, nuclear pore and COPII coat complex component)
- ddx39ab (DExD-box helicase 39Ab)
- hdac1 (histone deacetylase 1)
- vox (ventral homeobox)
- yap1 (Yes1 associated transcriptional regulator)
- ybx1 (Y box binding protein 1)
- fbl (fibrillarin rRNA 2'-O-methyltransferase)
- vrtn (vertebrae development associated)
- dhfr (dihydrofolate reductase)
- dld (deltaD)
- wnt5b (wingless-type MMTV integration site family, member 5b)
- id1 (inhibitor of DNA binding 1, HLH protein)
- efnb2b (ephrin B2b)
- pcna (proliferating cell nuclear antigen)
- dkc1 (dyskerin pseudouridine synthase 1)
- plod1a (procollagen-lysine, 2-oxoglutarate 5-dioxygenase 1a)
- pard6gb (par-6 family cell polarity regulator gamma b)
- sfrp1a (secreted frizzled-related protein 1a)
- rac1a (Rac family small GTPase 1a)
- eif4ebp3l (eukaryotic translation initiation factor 4E binding protein 3, like)
- nog1 (noggin 1)
- fgfr1a (fibroblast growth factor receptor 1a)
- foxa3 (forkhead box A3)
- ism1 (isthmin 1)
- sox19a (SRY-box transcription factor 19a)
- stm (starmaker)
- ajuba (ajuba LIM protein)
- pes1 (pescadillo ribosomal biogenesis factor 1)
- alcamb (activated leukocyte cell adhesion molecule b)
- sox11b (SRY-box transcription factor 11b)
- entpd5a (ectonucleoside triphosphate diphosphohydrolase 5a)
- amotl2a (angiomotin like 2a)
- gpc4 (glypican 4)
- arf1 (ARF GTPase 1)
- ptbp1a (polypyrimidine tract binding protein 1a)
- foxi1 (forkhead box i1)
- slc43a1a (solute carrier family 43 member 1a)
- pou5f3 (POU domain, class 5, transcription factor 3)
- metap2b (methionyl aminopeptidase 2b)
- cdx4 (caudal type homeobox 4)
- rasl11b (RAS-like, family 11, member B)
- esco2 (establishment of sister chromatid cohesion N-acetyltransferase 2)
- panx1a (pannexin 1a)
- snu13b (SNU13 homolog, small nuclear ribonucleoprotein b (U4/U6.U5))
- ihhb (Indian hedgehog signaling molecule b)
- hes3 (hes family bHLH transcription factor 3)
- bmp3 (bone morphogenetic protein 3)
- ephb4b (eph receptor B4b)
- wnt11 (wingless-type MMTV integration site family, member 11)
- lft1 (lefty1)
- selenoh (selenoprotein H)
- fzd8a (frizzled class receptor 8a)
- ncaph (non-SMC condensin I complex, subunit H)
- krt8 (keratin 8)
- ror2 (receptor tyrosine kinase-like orphan receptor 2)
- gata6 (GATA binding protein 6)
- apela (apelin receptor early endogenous ligand)
- her1 (hairy-related 1)
- tbxta (T-box transcription factor Ta)
- etv4 (ETS variant transcription factor 4)
- nop10 (NOP10 ribonucleoprotein homolog (yeast))
- dpy30 (dpy-30 histone methyltransferase complex regulatory subunit)
- smo (smoothened, frizzled class receptor)
- ddx27 (DEAD-box helicase 27)
- snai1a (snail family zinc finger 1a)
- ryk (receptor like tyrosine kinase)
- smarca4a (SWI/SNF related BAF chromatin remodeling complex subunit ATPase 4a)
- gar1 (GAR1 ribonucleoprotein)
- tdgf1 (teratocarcinoma-derived growth factor 1)
- wee1 (WEE1 G2 checkpoint kinase)
- dvl2 (dishevelled segment polarity protein 2)
- cyp26a1 (cytochrome P450 family 26 subfamily A member 1)
- tp53 (tumor protein p53)
- akap12b (A-kinase anchoring protein 12b)
- sall4 (spalt-like transcription factor 4)
- gsc (goosecoid)
- lamb1a (laminin subunit beta 1a)
- elavl1a (ELAV like RNA binding protein 1a)
- ccnd1 (cyclin D1)
- actl6a (actin like 6A)
- egf (epidermal growth factor)
- vangl2 (VANGL planar cell polarity protein 2)
- shhb (sonic hedgehog signaling molecule b)
- shha (sonic hedgehog signaling molecule a)
- net1 (neuroepithelial cell transforming 1)
- sparc (secreted protein, acidic, cysteine-rich (osteonectin))
- nucleolin (nucleolin multifunctional protein)
- crabp2a (cellular retinoic acid binding protein 2, a)

Gene list: determination of ventral identity (GO:0048264)
